# 4-trimethylammoniobutyraldehyde dehydrogenase (NAD+) activity

Organism: Bos taurus
Source: Gene Ontology annotations
Aspect: molecular function
Evidence codes: IBA biological aspect of ancestor; IEA electronic annotation; ISS sequence or structural similarity

Catalysis of the reaction: 4-(trimethylamino)butanal + NAD+ + H2O = 4-(trimethylamino)butanoate + NADH + 2 H+.

Genes annotated directly (1):
- ALDH9A1 (aldehyde dehydrogenase 9 family member A1): enables, IEA; IBA; ISS

Identifier: GO:0047105
Parent terms: is a aldehyde dehydrogenase (NAD+) activity
